# hypomyelinating leukodystrophy 24

Organism: Saccharomyces cerevisiae S288C
Source: Alliance of Genome Resources disease annotations
Evidence codes: IEA electronic annotation

A hypomyelinating leukodystrophy characterized by global developmental delay and neurologic deterioration that has material basis in heterozygous mutation in the ATP11A gene on chromosome 13q34.

Associated genes (1):
- DNF3 (aminophospholipid-translocating P4-type ATPase DNF3): implicated via orthology, IEA based on ATP11A (Hsa)

Identifier: DOID:0070406
Synonyms: HLD24
Parent terms: is a autosomal dominant disease; is a hypomyelinating leukodystrophy
